# il-2

Organism: Homo sapiens
Source: Harmonizome dataset Phosphosite Textmining Biological Term Annotations
Set type: biological term
Association: protein-biological term associations by occurrence of biological term in abstracts of publications describing phosphosite on protein
Measurement: association by text-mining

Interacting selectively and non-covalently with the interleukin-2 receptor. (Gene Ontology, GO_0005134)

Genes (61):
MAPK14 NFKBIA CREB1 IL2RA RELA IL7R PLCG1 STAT5A ZAP70 PPP1CA CTLA4 PRKCQ IL21R BAD CD28 FOXO3 MAPK1 CD5 IL2RB ILF3 STAT3 CRKL SKAP1 MAPK8 LIME1
BCL10 PTK2B SHC1 JAK3 STAT1 GAB2 CEACAM1 CARD11 LCP1 VIM LAT CASP9 ITGB2 STAT6 AKT1 SYK NR2F6 SP1 JAK1 LCP2 FYB1 PRKAR2B TGFBR1 REL GSK3B
MAPK3 TBX21 SH3BP2 STAT5B MYD88 IL4R HCLS1 SATB1 FOXO1 RPS6 IL9R
